theaflavin
Homo sapiens, Harmonizome dataset CTD Gene-Chemical Interactions

Link: http://ctdbase.org/detail.go?type=chem&acc=C056068
Set type: chemical
Association: gene-chemical associations by manual literature curation
Measurement: association by literature curation

Genes (11):
MAPK14, RELA, CASP3, TP53, HRAS, CASP9, MAPK3, BCL2, BAX, MAPK1, CYCS
